Regulator: BHLHE40 (basic helix-loop-helix family member e40)
Species: Homo sapiens
Database: RegNetwork

Targets (178):
ABCF1 ACE AIG1 AJUBA ANKRD12 ANKRD30BL AP5Z1 APC2 ARHGAP45 ATG3 BAX BCAM BHLHE40 BHLHE41 BMAL1 BPTF BRCA1 BRD7 CAMK2D CARS1 CCDC86 CDK4 CDK5 CHD3 CSAG1
CTAG2 CTCFL CTSA CUTA CYB5R5 DAGLB DHFR DHRS2 EIF5A2 ELAVL3 EMC2 ENOPH1 EPB41L2 ERBB3 ERP29 FAM168B FANK1 FAXDC2 FOXRED2 FRG1BP FUT2BP GLT8D1 GMPS GNG4 GTF2H1
GTPBP2 GZF1 HCFC1 HDAC1 HELQ HIF1A HNRNPDL HOXB9 HPS5 HSF2 ICAM2 ID1 IFT38 ILF3 ILF3-DT JMY KDM6B KHDC4 KIAA2013 KLHL12 LAMP1 LMO2 LOC100289361 LRPPRC LSM14B
LTV1 MAGEA12 MAGEA2 MAGEA3 MARCHF9 MEIOB MEPCE MIEN1 MIR3917 MRPL23-AS1 MRPL37 MRPS18C MSH3 MTF2 MTRNR2L1 MTRNR2L2 MTRNR2L6 MTRNR2L8 MYEOV MYO9A NBPF1 NEAT1 NEMP1 NEURL2 NINL
NOSTRIN NR1D1 NR6A1 NSD2 NSMAF NUDT3 NUSAP1 ORC3 OSBPL10 OSER1 OSER1-DT PAK1IP1 PES1 PICALM PIM1 PIP4P1 PKLR PPIP5K2 PPP1R3E PRKCB RAB21 RAD9A RARA REV1 RGPD2
RIPOR3 ROCK1P1 RRAGC S100PBP SAE1 SCAP SEC16A SETDB1 SF3B1 SLC13A3 SLC30A3 SLC35A5 SLC35H1 SLC39A5 SLC4A1 SLC4A2 SLC7A5P2 SPATA25 SPCS1 SRP54 STAT3 STAT5A STMN1 STRIP2 SULT2A1
SYNGAP1 TBCEL THAP8 TKTL1 TMEM116 TMEM126B TNFRSF19 TRIM48 TSPO U2SURP UBAC1 UBAP2L UBASH3A UVRAG VAT1L VIM WASHC2A WASHC2C WDR62 ZC3H4 ZCWPW1 ZHX1 ZNF175 ZNF292 ZNF460
ZNF587 ZNF669 ZNF805
